adrenergic receptor signaling pathway
Macaca mulatta, Gene Ontology annotations

A G protein-coupled receptor signaling pathway initiated by a ligand binding to an adrenergic receptor on the surface of a target cell, and ending with the regulation of a downstream cellular process.

Identifier: GO:0071875
Synonyms: adrenergic receptor signalling pathway; adrenoceptor signaling pathway
Parent terms: is a G protein-coupled receptor signaling pathway
Child terms with annotated genes: adenylate cyclase-activating adrenergic receptor signaling pathway (13); adenylate cyclase-inhibiting adrenergic receptor signaling pathway (4); phospholipase C-activating adrenergic receptor signaling pathway (1)
Aspect: biological process
Evidence codes: IBA biological aspect of ancestor; IEA electronic annotation

Genes annotated directly (1):
- LMBRD2 (LMBR1 domain containing 2): involved in, IBA; IEA

Genes annotated directly: involved in, IEA (10):
- ADRA1A (adrenoceptor alpha 1A)
- ADRA1B (adrenoceptor alpha 1B)
- ADRA1D (adrenoceptor alpha 1D)
- ADRA2A (adrenoceptor alpha 2A)
- ADRA2B (adrenoceptor alpha 2B)
- ADRA2C (adrenoceptor alpha 2C)
- ADRB2 (adrenoceptor beta 2)
- AKAP13 (A-kinase anchoring protein 13)
- KCNQ1 (potassium voltage-gated channel subfamily Q member 1)
- ZDHHC21 (zinc finger DHHC-type palmitoyltransferase 21)

Further genes annotated to more specific terms (8):
- ADRB3 (adrenoceptor beta 3)
- LOC694289
- ADCY9 (adenylate cyclase 9)
- RAPGEF2 (Rap guanine nucleotide exchange factor 2)
- CHRM1 (cholinergic receptor muscarinic 1)
- ADRB1 (adrenoceptor beta 1)
- DRD5 (dopamine receptor D5)
- GPR101 (G protein-coupled receptor 101)
